# Cholangiocarcinoma

Organism: Homo sapiens
Source: Orphanet rare diseases and associated genes

Cholangiocarcinoma (CCA) is a biliary tract cancer (BTC) originating in the epithelium of the biliary tree, either intra or extra hepatic.

Associated genes (4):
- BRCA1 (BRCA1 DNA repair associated): disease-causing somatic mutation(s), PMID:32576609
- BRCA2 (BRCA2 DNA repair associated): disease-causing somatic mutation(s), PMID:32576609
- PTPN3 (protein tyrosine phosphatase non-receptor type 3): disease-causing somatic mutation(s), PMID:24503127
- ROS1 (ROS proto-oncogene 1, receptor tyrosine kinase): part of a fusion gene, PMID:21253578

Identifier: ORPHA:70567
Parent terms: is a Carcinoma of gallbladder and extrahepatic biliary tract; is a Carcinoma of liver and intrahepatic biliary tract; is a Rare disorder potentially indicated for liver transplant
